Organism: Homo sapiens
Source: Harmonizome dataset HMDB Metabolites of Enzymes
Set type: metabolite
Association: protein-metabolite associations by manual literature curation
Measurement: association by literature curation

Genes (34):
- PNLIP (pancreatic lipase)
- APOA1 (apolipoprotein A1)
- MTTP (microsomal triglyceride transfer protein)
- PLB1 (phospholipase B1)
- PNLIPRP1 (pancreatic lipase related protein 1)
- PNPLA4 (patatin like domain 4, phospholipase and triacylglycerol lipase)
- APOE (apolipoprotein E)
- LPL (lipoprotein lipase)
- CPT1A (carnitine palmitoyltransferase 1A)
- LIPF (lipase F, gastric type)
- CPT2 (carnitine palmitoyltransferase 2)
- MGLL (monoglyceride lipase)
- APOA4 (apolipoprotein A4)
- LIPG (lipase G, endothelial type)
- MOGAT2 (monoacylglycerol O-acyltransferase 2)
- LIPA (lipase A, lysosomal acid type)
- SLC27A1 (solute carrier family 27 member 1)
- APOC3 (apolipoprotein C3)
- CPT1B (carnitine palmitoyltransferase 1B)
- PNLIPRP2 (pancreatic lipase related protein 2 (gene/pseudogene))
- APOB (apolipoprotein B)
- DGAT1 (diacylglycerol O-acyltransferase 1)
- CD36 (CD36 molecule (CD36 blood group))
- MOGAT1 (monoacylglycerol O-acyltransferase 1)
- PNPLA3 (patatin like domain 3, 1-acylglycerol-3-phosphate O-acyltransferase)
- LIPC (lipase C, hepatic type)
- APOA5 (apolipoprotein A5)
- P4HB (prolyl 4-hydroxylase subunit beta)
- CETP (cholesteryl ester transfer protein)
- DGAT2 (diacylglycerol O-acyltransferase 2)
- CES1 (carboxylesterase 1)
- CEL (carboxyl ester lipase)
- MOGAT3 (monoacylglycerol O-acyltransferase 3)
- LIPE (lipase E, hormone sensitive type)

Gene set: TG(22:6(4Z,7Z,10Z,13Z,16Z,19Z)/18:3(6Z,9Z,12Z)/o-18:0)
Link: http://www.hmdb.ca/metabolites/HMDB55926
